Organism: Homo sapiens
Source: DisGeNET, all sources
Class: Neoplastic Process

Score below 0.1, mostly text-mined (28):
- CCK (cholecystokinin)
- MYCN (MYCN proto-oncogene, bHLH transcription factor)
- EWSR1 (EWS RNA binding protein 1)
- FLI1 (Fli-1 proto-oncogene, ETS transcription factor)
- FLII (FLII actin remodeling protein)
- MYC (MYC proto-oncogene, bHLH transcription factor)
- NPY (neuropeptide Y)
- CHP1 (calcineurin like EF-hand protein 1)
- RHOV (ras homolog family member V)
- CASP3 (caspase 3)
- EGFR (epidermal growth factor receptor)
- FOXO1 (forkhead box O1)
- FLT3 (fms related receptor tyrosine kinase 3)
- FLT3LG (fms related receptor tyrosine kinase 3 ligand)
- GCLC (glutamate-cysteine ligase catalytic subunit)
- HCRT (hypocretin neuropeptide precursor)
- NRG1 (neuregulin 1)
- LIF (LIF interleukin 6 family cytokine)
- MCF2 (MCF.2 cell line derived transforming sequence)
- MELTF (melanotransferrin)
- NGF (nerve growth factor)
- NGFR (nerve growth factor receptor)
- PCSK2 (proprotein convertase subtilisin/kexin type 2)
- ABCB1 (ATP binding cassette subfamily B member 1)
- SRC (SRC proto-oncogene, non-receptor tyrosine kinase)
- UGCG (UDP-glucose ceramide glucosyltransferase)
- NDRG1 (N-myc downstream regulated 1)
- NOSIP (nitric oxide synthase interacting protein)

Disease: Neuroepithelioma
UMLS: C4048305
